Tipranavir
Homo sapiens, DSigDB

Evidence: PubChem bioassay activity

Targets (1):
- NR3C1 (nuclear receptor subfamily 3 group C member 1)
